# ataxia telangiectasia

Organism: Xenopus laevis
Source: Alliance of Genome Resources disease annotations
Evidence codes: IEA electronic annotation

An autosomal recessive cerebellar ataxia that is characterized by cerebellar ataxia, telangiectases, immune defects, and a predisposition to malignancy and that has material basis in homozygous or compound heterozygous mutation in the ATM gene on chromosome 11q22.

Associated genes (9):
- il6.L (interleukin 6 L homeolog): marker via orthology, IEA based on IL6 (Hsa)
- ifng.L (interferon gamma L homeolog): implicated via orthology, IEA based on IFNG (Hsa)
- hdac4.L (histone deacetylase 4 L homeolog): marker via orthology, IEA based on HDAC4 (Hsa)
- il6.S (interleukin 6 S homeolog): marker via orthology, IEA based on IL6 (Hsa)
- bax.L (BCL2-associated X protein L homeolog): implicated via orthology, IEA based on BAX (Hsa)
- hdac4.S (histone deacetylase 4 S homeolog): marker via orthology, IEA based on HDAC4 (Hsa)
- ifng.S (interferon gamma S homeolog): implicated via orthology, IEA based on IFNG (Hsa)
- atm.L (ATM serine/threonine kinase L homeolog): implicated via orthology, IEA based on ATM (Hsa)
- bax.S (BCL2-associated X protein S homeolog): implicated via orthology, IEA based on BAX (Hsa)

Further genes annotated to more specific terms (6):
mre11.L, pcna.L, pcna.S, pik3r5.L, pik3r5.S, pnkp.S

Identifier: DOID:12704
Synonyms: AT; AT1; ataxia telangiectasia syndrome; Boder-Sedgwick syndrome; cerebello-oculocutaneous telangiectasia; Louis-Bar syndrome
Parent terms: is a autosomal recessive cerebellar ataxia; is a telangiectasis; is a primary immunodeficiency disease; is a Neurocutaneous Syndromes; is a DNA Repair-Deficiency Disorders
Child terms with annotated genes: ataxia-oculomotor apraxia 3 (2); ataxia-oculomotor apraxia 4 (1); Ataxia Telangiectasia Like Disorder (3)
